GO term: thiamine metabolic process
Species: Candida tropicalis MYA-3404
Database: Gene Ontology annotations
Description: The chemical reactions and pathways involving thiamine (vitamin B1), a water soluble vitamin present in fresh vegetables and meats, especially liver.
Identifier: GO:0006772
Synonyms: thiamin metabolic process; thiamin metabolism; thiamine metabolism; vitamin B1 metabolic process; vitamin B1 metabolism
Parent terms: is a primary alcohol metabolic process; is a thiamine-containing compound metabolic process
Child terms with annotated genes: thiamine biosynthetic process (3)
Aspect: biological process
Evidence codes: IEA electronic annotation

Genes annotated directly (1):
- CTRG_03190 (thiamine diphosphokinase): acts upstream of or within, IEA

Further genes annotated to more specific terms (3):
- THI13 (4-amino-5-hydroxymethyl-2-methylpyrimidine phosphate synthase)
- THI20 (trifunctional hydroxymethylpyrimidine kinase/phosphomethylpyrimidine kinase/thiaminase)
- THI6 (bifunctional hydroxyethylthiazole kinase/thiamine-phosphate diphosphorylase)
